Organism: Rattus norvegicus
Source: miEAA, GO Annotations indirect mature

microRNAs (27):
rno-miR-27a-3p, rno-miR-21-3p, rno-miR-26b-5p, rno-miR-21-5p, rno-miR-29a-3p, rno-miR-190a-5p, rno-miR-195-5p, rno-miR-212-3p, rno-miR-124-3p, rno-miR-98-5p, rno-miR-26a-5p, rno-miR-203a-3p, rno-miR-542-3p, rno-miR-31a-5p, rno-miR-141-3p, rno-miR-9a-3p, rno-miR-181c-5p, rno-miR-27b-3p, rno-miR-1-3p, rno-miR-216a-5p, rno-miR-199a-5p, rno-miR-144-3p, rno-miR-344b-1-3p, rno-miR-34a-3p, rno-miR-132-3p,
rno-miR-351-5p, rno-miR-17-5p

microRNA set: positive regulation of tumor necrosis factor production (GO:0032760)
